GO term: guanylate cyclase activity
Species: Rattus norvegicus
Database: Gene Ontology annotations
Description: Catalysis of the reaction: GTP = 3',5'-cyclic GMP + diphosphate.
Identifier: GO:0004383
Synonyms: guanylyl cyclase activity
Parent terms: is a cyclase activity; is a phosphorus-oxygen lyase activity
Aspect: molecular function
Evidence codes: IBA biological aspect of ancestor; IDA direct assay; IEA electronic annotation; ISO sequence orthology; ISS sequence or structural similarity; TAS traceable author statement

Genes annotated directly (11):
- Gucy1a1 (guanylate cyclase 1 soluble subunit alpha 1): enables, TAS PMID:12441354; IEA; ISS; IBA; 1 more
- Gucy1a2 (guanylate cyclase 1 soluble subunit alpha 2): enables, IDA PMID:11121588; IEA; IBA; ISO
- Gucy1b1 (guanylate cyclase 1 soluble subunit beta 1): enables, TAS PMID:11688978; IEA; ISS; IBA; 1 more
- Gucy1b2 (guanylate cyclase 1 soluble subunit beta 2): enables, IDA PMID:11406623; IEA; IBA
- Gucy2c (guanylate cyclase 2C): enables, IDA PMID:1701694; IEA; IBA; ISO
- Gucy2d (guanylate cyclase 2D): enables, IDA PMID:11580282; IDA PMID:18178149; IDA PMID:7724600; IEA; 1 more
- Gucy2e (guanylate cyclase 2E): enables, IDA PMID:7831337; IEA; IBA; ISO
- Gucy2f (guanylate cyclase 2F): enables, IDA PMID:7831337; IEA; IBA
- Gucy2g (guanylate cyclase 2G): enables, TAS PMID:9422765; IEA; ISS; IBA
- Npr1 (natriuretic peptide receptor 1): enables, IDA PMID:1679239; IEA; ISS; IBA; 1 more
- Npr2 (natriuretic peptide receptor 2): enables, IEA; ISS; IBA; ISO

Complexes and other annotated entities (1):
- ANPR-A receptor complex: enables, IDA PMID:1679239
